# P10.aa

Organism: Caenorhabditis elegans
Source: WormBase anatomy annotations

post-embryonic cell of pedigree P10.aa

Genes expressed here (2):
- mab-5 (Homeobox protein mab-5): WBPaper00001798
- pag-3 (Zinc finger protein GFI1 homolog pag-3): WBPaper00005229

Identifier: WBbt:0007211
Parent terms: is a post-embryonic cell
